GO term: N-acetylglucosamine 6-O-sulfotransferase activity
Species: Rattus norvegicus
Database: Gene Ontology annotations
Description: Catalysis of the reaction: 3'-phosphoadenosine 5'-phosphosulfate + N-acetyl-D-glucosamine = adenosine 3',5'-bisphosphate + N-acetyl-D-glucosamine 6-sulfate.
Identifier: GO:0001517
Synonyms: N-acetylglucosamine 6-O-sulphotransferase activity
Parent terms: is a sulfotransferase activity
Aspect: molecular function
Evidence codes: IBA biological aspect of ancestor; IEA electronic annotation; ISO sequence orthology

Genes annotated directly (6):
- Chst6 (carbohydrate sulfotransferase 6): enables, IBA; IEA; ISO
- Chst4 (carbohydrate sulfotransferase 4): enables, IBA; IEA; ISO
- Chst3 (carbohydrate sulfotransferase 3): enables, IBA
- Chst1 (carbohydrate sulfotransferase 1): enables, IBA
- Chst2 (carbohydrate sulfotransferase 2): enables, IBA; ISO
- Chst7 (carbohydrate sulfotransferase 7): enables, IBA; IEA; ISO
